Organism: Rattus norvegicus
Source: Gene Ontology annotations
Aspect: biological process
Evidence codes: ISO sequence orthology

Genes annotated directly (1):
- Ccn1 (cellular communication network factor 1): acts upstream of or within, ISO

Further genes annotated to more specific terms (1):
Lemd3

GO term: intussusceptive angiogenesis
The formation of new blood vessels as a result of the insertion and extension of lumenal tissue pillars.
Identifier: GO:0002041
Parent terms: is a angiogenesis
Child terms with annotated genes: blood vessel endothelial cell migration involved in intussusceptive angiogenesis (1)
